Organism: Saccharomyces cerevisiae
Source: YeastEnrichr library GO Biological Process 2018
Set type: genes annotated to a Gene Ontology biological process

Genes (20):
- CEX1 (COPI-interacting protein CEX1)
- LOS1 (Ran GTPase-binding protein LOS1)
- MSK1 (lysine--tRNA ligase MSK1)
- MTR10 (mRNA transport regulator MTR10)
- NSP1 (FG-nucleoporin NSP1)
- NUP116 (FG-nucleoporin NUP116)
- NUP133 (Nup133p)
- NUP145 (nucleocytoplasmic transporter NUP145)
- NUP49 (FG-nucleoporin NUP49)
- RNA1 (GTPase-activating protein RNA1)
- SIS1 (type II HSP40 co-chaperone SIS1)
- SOL1 (Sol1p)
- SOL2 (Sol2p)
- SSA2 (Hsp70 family chaperone SSA2)
- TEF1 (translation elongation factor EF-1 alpha)
- TEF2 (translation elongation factor EF-1 alpha)
- TOM20 (TOM complex receptor protein TOM20)
- UTP22 (rRNA-processing protein UTP22)
- UTP8 (Utp8p)
- YDJ1 (type I HSP40 co-chaperone YDJ1)

Gene list: tRNA transport (GO:0051031)
